Organism: Canis lupus familiaris
Source: Gene Ontology annotations
Aspect: molecular function
Evidence codes: IBA biological aspect of ancestor; IEA electronic annotation; ISS sequence or structural similarity

Genes annotated directly (2):
- SLC1A1 (solute carrier family 1 member 1): enables, IBA; IEA
- MFSD12 (major facilitator superfamily domain containing 12): enables, IBA; IEA; ISS

GO term: L-cysteine transmembrane transporter activity
Enables the transfer of L-cysteine from one side of a membrane to the other.
Identifier: GO:0033229
Parent terms: is a sulfur amino acid transmembrane transporter activity; is a neutral L-amino acid transmembrane transporter activity; is a L-amino acid transmembrane transporter activity
